# TG(18:4(6Z,9Z,12Z,15Z)/24:1(15Z)/22:6(4Z,7Z,10Z,13Z,16Z,19Z))

Organism: Homo sapiens
Source: Harmonizome dataset HMDB Metabolites of Enzymes
Set type: metabolite
Association: protein-metabolite associations by manual literature curation
Measurement: association by literature curation

Genes (34):
CD36, LIPA, LPL, P4HB, APOA1, CPT1A, PNLIP, CETP, PLB1, MTTP, CEL, APOE, CPT1B, LIPC, PNPLA4, MGLL, APOA4, DGAT1, PNLIPRP2, MOGAT2, PNLIPRP1, DGAT2, CES1, LIPF, SLC27A1,
APOA5, MOGAT3, LIPE, CPT2, APOC3, APOB, PNPLA3, MOGAT1, LIPG

Link: http://www.hmdb.ca/metabolites/HMDB55445
